GO term: pre-mRNA 3'-splice site binding
Species: Gallus gallus
Database: Gene Ontology annotations
Description: Binding to a pre-mRNA 3' splice site sequence.
Identifier: GO:0030628
Synonyms: pre-mRNA 3' splice site binding
Parent terms: is a pre-mRNA binding
Aspect: molecular function
Evidence codes: IBA biological aspect of ancestor; IEA electronic annotation

Genes annotated directly (3):
- U2AF1 (U2 small nuclear RNA auxiliary factor 1): enables, IBA
- SLU7 (SLU7 homolog, splicing factor): enables, IEA; IBA
- ZRSR2 (zinc finger CCCH-type, RNA binding motif and serine/arginine rich 2): enables, IBA; IEA
